Organism: Homo sapiens
Source: miEAA, miRTarBase mature

microRNAs (7):
hsa-miR-1-3p hsa-miR-15a-5p hsa-miR-15b-5p hsa-miR-192-5p hsa-miR-215-5p hsa-miR-335-5p hsa-miR-92a-3p

microRNA set: NAB1
